Gene list: endodeoxyribonuclease activity (GO:0004520)
Species: Caenorhabditis elegans
Database: WormEnrichr library GO Molecular Function GeneRIF Predicted zscore
Set type: genes predicted for the term from their co-expression with genes already linked to it

Genes (200):
aap-1, air-1, aph-1, ari-1.4, arle-14, asfl-1, asps-1, ate-1, atx-3, B0304.4, B0432.10, bath-2, bcas-2, blos-9, brc-1, brf-1, C01G5.5, C06A5.8, C08F8.3, C08H9.16, C13F10.5, C13F10.6, C13G5.2, C16C8.12, C16C8.16,
C16C8.4, C23H3.5, C26E6.12, C27D8.4, C35D10.6, C41D11.9, C42C1.8, C43E11.12, C49F5.6, C49H3.4, C50B6.3, C50E3.12, C50F2.2, cdk-1, cdk-7, ced-9, cfp-1, chk-1, clsp-1, cmt-1, cpsf-4, crn-1, ctf-4, ctnb-1, cyb-2.1,
cyb-2.2, cyn-10, cyp-44A1, D1007.8, D1014.4, D2030.8, daf-18, damt-1, dnj-26, dnsn-1, dom-3, dpl-1, drsh-1, dscc-1, dut-1, eco-1, enee-1, eri-1, F07H5.10, F09G2.8, F10E9.3, F13A7.14, F14D7.2, F14H3.4, F14H3.5,
F26A1.1, F39B2.5, F40G12.11, F41G3.6, F43G9.4, F44B9.8, F44E2.7, F48A11.4, F52B5.2, F54D10.5, F55A11.4, F55H2.7, F57C9.4, fbxa-170, fbxa-206, fem-2, fem-3, fsn-1, gbas-1, gfl-1, gld-3, gln-6, gon-4, gro-1, gtf-2H3,
haps-1, inx-22, jhdm-1, K03B4.2, K07A1.17, K09E3.7, leo-1, let-49, lin-37, lin-54, lipt-1, M05D6.2, marc-3, mcm-10, mdt-10, mdt-20, mdt-28, mdt-8, meg-2, mei-1, memi-1, mes-4, mig-5, mre-11, mrg-1,
mus-81, mys-1, nasp-2, ndc-80, npp-18, nyn-2, oops-1, orc-1, orc-4, orc-5, otub-4, pen-2, picc-1, pid-3, pig-1, pigc-1, plk-1, pmlr-1, pold-2, pos-1, pot-1, psf-3, R06F6.12, R11D1.1, rad-51,
rae-1, rbbp-5, rcor-1, rde-4, rfc-3, rpa-2, rpap-2, rpb-3, scc-1, set-14, sgo-1, sin-3, sir-2.4, ska-1, ska-3, smc-5, snpc-4, spr-2, ssup-72, suds-3, sut-6, swah-1, sws-1, T04H1.5, T05F1.2,
T12G3.6, T24D1.2, T26A5.6, tbp-1, tbx-36, trul-1, tsp-12, unc-59, usp-46, vrk-1, W03C9.2, W06B4.1, wdr-5.3, wee-1.3, Y106G6H.6, Y119C1A.1, Y37E11AL.3, Y39G10AR.9, Y50D4A.1, Y54G2A.12, Y95D11A.3, zen-4, zhit-1, ztf-1, ztf-8
